# leukotriene-B4 20-monooxygenase activity (GO:0050051)

Organism: Homo sapiens
Source: miEAA, GO Annotations indirect mature

microRNAs (56):
hsa-miR-6134, hsa-miR-4252, hsa-miR-26b-5p, hsa-miR-4483, hsa-miR-3187-5p, hsa-miR-363-5p, hsa-miR-6880-5p, hsa-miR-661, hsa-miR-654-5p, hsa-miR-3185, hsa-miR-6849-3p, hsa-miR-5694, hsa-miR-6769b-5p, hsa-miR-620, hsa-miR-1285-3p, hsa-miR-541-3p, hsa-miR-939-3p, hsa-miR-3154, hsa-miR-766-3p, hsa-miR-6745, hsa-miR-6756-5p, hsa-miR-1270, hsa-miR-4441, hsa-miR-4793-3p, hsa-miR-6769a-5p,
hsa-miR-6808-5p, hsa-miR-940, hsa-miR-7703, hsa-miR-612, hsa-miR-4270, hsa-miR-4690-5p, hsa-miR-6893-5p, hsa-miR-4514, hsa-miR-211-3p, hsa-miR-7515, hsa-miR-3665, hsa-miR-5189-5p, hsa-miR-5196-5p, hsa-miR-6766-5p, hsa-miR-4736, hsa-miR-508-5p, hsa-miR-6754-5p, hsa-miR-3127-5p, hsa-miR-6757-5p, hsa-miR-196a-3p, hsa-miR-9500, hsa-miR-6860, hsa-miR-4781-3p, hsa-miR-6748-5p, hsa-miR-506-5p,
hsa-miR-1293, hsa-miR-4692, hsa-miR-6512-3p, hsa-miR-6720-5p, hsa-miR-4747-5p, hsa-miR-4683
